Organism: Drosophila melanogaster
Source: FlyBase phenotype annotations (phenotypic class, or the anatomical structure affected)

Genes whose perturbation gives this phenotype (15):
- Apc (APC-like): Apc<Q8> (somatic clone) PMID:24788409
- Atg101 (Autophagy-related 101): Atg101<6h> PMID:30760524
- aux (auxilin): aux<F956X> (increased number, somatic clone) PMID:35427486
- brm (brahma): brm<2> (somatic clone) PMID:24137538
- Cat (Catalase): Cat<n1> PMID:26000719
- CG9062 (uncharacterized protein): Uaf1<4> (cell non-autonomous, increased number, somatic clone) PMID:37798281; Uaf1<3> (cell non-autonomous, increased number, somatic clone) PMID:37798281
- Chsy (Chondroitin sulfate synthase): Chsy<2> PMID:40343906
- GATAe (GATAe): GATAe<1> (somatic clone) PMID:26719127
- mir-bft (bereft): mir-bft<Δ263a> PMID:28017617; mir-bft<Δ263a> (cell non-autonomous, somatic clone) PMID:28017617
- N (Notch): N<264-39> (somatic clone) PMID:25637572; N<Mcd1> PMID:22522699; N<55e11> PMID:22522699; 1 more
- PEK (pancreatic eIF-2alpha kinase): PEK<ΔLD> (increased number) PMID:40034858
- Ret (Ret oncogene): Ret<KO> PMID:28899900
- Sara (Smad anchor for receptor activation): Sara<12> (somatic clone) PMID:24803650
- Src42A (Src oncogene at 42A): Src42A<k10108> (conditional) PMID:24788409
- upd3 (unpaired 3): upd3<Δ9> PMID:23110761

Phenotype: intestinal stem cell of posterior adult midgut epithelium
Intestinal stem cell of the posterior adult midgut epithelium.
Identifier: FBbt:00110208
Synonyms: posterior midgut ISC
Parent terms: is a intestinal stem cell; part of adult posterior midgut epithelium
